Set: DFNA5
Species: Homo sapiens
Database: Enrichr library BioPlex 2017
Set type: proteins that physically interact with the named protein or belong to its complex
Resource: http://bioplex.hms.harvard.edu/

Genes (11):
EPHA1 GPAT4 MRS2 MUL1 PLEC RPS3 RUSF1 SCN2B SIGLECL1 SLC27A2 ZSCAN29
